GO term: negative regulation of myeloid progenitor cell differentiation
Species: Sus scrofa
Database: Gene Ontology annotations
Description: Any process that stops, prevents or reduces the frequency, rate or extent of myeloid progenitor cell differentiation.
Identifier: GO:1905454
Synonyms: down regulation of myeloid progenitor cell differentiation; down-regulation of myeloid progenitor cell differentiation; downregulation of myeloid progenitor cell differentiation
Parent terms: is a negative regulation of hematopoietic progenitor cell differentiation; is a regulation of myeloid progenitor cell differentiation
Regulates: negatively regulates myeloid progenitor cell differentiation
Aspect: biological process
Evidence codes: IBA biological aspect of ancestor; IEA electronic annotation

Genes annotated directly (1):
- DPF2 (double PHD fingers 2): involved in, IBA; IEA
